Organism: Homo sapiens
Source: miEAA, NPInter precursor

microRNAs (5):
- hsa-mir-148a
- hsa-mir-148b
- hsa-mir-222
- hsa-mir-30c-1
- hsa-mir-421

microRNA set: HSP90AA1
